Organism: Homo sapiens
Source: ChEA3 tissue library, hematopoietic
Content: genes co-expressed with the factor in samples of this tissue

Co-expressed genes (300):
SPATA4 AC006509.7 RP4-569D19.5 RP13-93L13.2 PCDHGA10 SOX11 AGPAT5P1 AC007557.5 BTBD9 AC137527.2 RP11-153F5.2 ELOCP10 ELOCP34 LRTM1 EYA1 MSX1 AC006335.10 IGHVIII-5-1 RP11-248E9.4 CTB-147N14.7 AC009947.2 RP11-529J17.5 RP11-17E15.1 FXYD6P3 RP11-627K11.5
AC063956.1 AC063956.2 IGHVII-62-1 AC087651.1 TSPY21P GS1-388B5.8 AC005042.1 AC006499.9 AC007322.5 AC008622.1 AC008641.1 AC011380.1 AC012363.1 AC016734.1 AC018902.1 AC022210.1 AC026449.1 AC055866.1 AC069499.1 AC073130.2 AC091304.1 AC098784.1 AC104581.1 AC105009.1 AC126407.1
AL049872.1 AL138751.1 AL158839.1 AL356135.1 AP001888.1 CR759815.1 CR847794.1 CT476828.15 CT476828.7 CT476828.8 CTD-2031P19.4 GU182354.5 GU182358.3 HCG19P IGHD1-1 IGHD1-14 IGHD1-20 IGHD1-26 IGHD1-7 IGHD1OR15-1A IGHD1OR15-1B IGHD2-21 IGHD4-11 IGHD4-17 IGHD4-23
IGHD4-4 IGHD4OR15-4A IGHD4OR15-4B IGHD5-12 IGHD5-18 IGHD5-24 IGHD5-5 IGHD5OR15-5A IGHD5OR15-5B IGHD6-13 IGHD6-19 IGHD6-25 IGHD6-6 IGHD7-27 IGHV1OR16-2 IGHVIII-22-2 KRT18P53 NMTRS-TGA3-1 RP1-66C13.2 RP11-145M9.2 RP11-157B13.10 RP11-23E10.5 RP11-324E6.8 RP11-395E19.5 RP11-432M8.4
RP11-435I10.6 RP11-467N20.8 RP11-552E4.4 RP6-166C19.17 RP6-166C19.18 RP6-166C19.20 RP6-166C19.23 RPL41P5 TRBD1 TRDD1 TRDD2 TRDD3 TSPY16P USP9YP22 USP9YP24 WI2-1043J20.1 RP11-483E23.12 RP11-536P16.11 CH17-184J24.5 AC087499.8 RP11-507A3.1 CTD-2057D4.2 RP13-177J6.1 RP13-177J6.2 CT47A6
RP11-105L10.1 TRAPPC2P9 RP5-1193P9.2 ELOCP13 CTD-2579N5.4 RP1-37N7.7 TSPY18P TSPY19P RP11-42I10.3 RP11-485B17.12 CYP3A137P KRTAP9-11P DUX4L12 CH17-223I5.7 GU182354.3 AC010154.2 KRTAP5-14P RP11-790L1.3 RP4-608O15.3 AL135842.1 RP11-492L8.1 RP11-1236K1.11 MTND5P22 RP1-107N3.2 AP000351.4
RP13-34L8.8 PRAMEF28P KSR1P1 RPS27AP14 RP11-568A7.1 REXO1L4P RP6-166C19.12 RP6-166C19.13 RP6-166C19.15 RP6-166C19.16 RP6-166C19.19 RP6-166C19.21 RP5-1014O16.9 RP1-202I21.3 RP11-564H18.1 RP11-932O9.3 SLC25A1P2 RP11-160K17.1 GU182353.5 RP11-373F14.2 PLA2G12AP2 RP1-232L24.5 RP11-167H9.1 GU182355.5 ELOCP5
RP11-657G5.2 ELOCP4 RP1-138A5.2 RP11-726G23.8 RP11-1437A8.7 RP11-23E10.7 RP5-901A4.5 CTD-2194M22.1 RP11-700E23.3 USP9YP8 RP11-488I4.2 GU182352.6 RP11-75A5.1 RP11-144A16.4 RP1-209B9.2 AC004386.3 RP11-295P22.3 RP11-450H5.4 RP11-521D12.4 OR9G2P ELOCP11 ELOCP16 ELOCP17 RP11-475F14.1 CXCL14
RP11-468N14.7 CTC-457E21.7 RP11-14J16.1 AC007274.5 RP11-468N14.8 AC009518.3 RP3-393B19.1 RP11-80F22.16 MTCO3P46 RP13-359K18.1 RP11-148O7.2 TRIM60P10Y RP11-121C1.1 RP11-37O16.8 RBM22P7 AC006445.1 IGHVIII-25-1 HMGN1P34 TAAR7P RCC2P2 WBP1LP5 CRPP1 AC009121.1 MRPS17P3 HLA-DQB3
RP5-1021I20.7 AC007274.2 RP11-510N19.3 RP4-667H12.4 AL133475.1 RP11-484M3.5 CTD-2331H12.9 DEFB117 MTND1P1 HLA-N IGHD2OR15-2A IGHD2OR15-2B RP11-1437A8.2 RP11-366N18.2 TSPY24P HSPE1P24 MEF2AP1 GS1-388B5.6 RP11-380I20.2 IGKV3-34 REXO1L9P CH17-184J24.3 CH17-184J24.4 CH17-220P3.1 CH17-220P3.2
CH17-220P3.3 RP3-380C13.2 RP11-575N15.1 GABBR2 ARL5AP1 GAPDHP53 REXO1L5P MTND4LP3 RP11-147B8.3 OR5AQ1P RP11-163O19.3 AC073465.2 RBMY2XP RP11-370P15.1 RP11-107P7.2 RP1-302D9.5 RP4-655L22.5 TTC28 FGFR3P1 RP11-232A1.2 AC053503.2 AC010655.1 KRTAP20-1 RP4-562D20.2 RP11-468N14.3
CYP2C59P CTA-21C21.1 RP11-216P16.4 RP5-1068H6.1 OR7A18P RP11-114H7.3 TSPY17P TEX28P1 TEX28P2 LCE3B RP11-1J4.1 RP1-300I2.3 NDUFA5P7 RP11-598F17.2 RP11-317O24.3 RP11-80N2.2 MRPS16P3 ZYXP1 GS1-466O4.3 PHB1P14 LLNLF-136C3.1 RP11-432M8.10 GU182339.6 RP11-111N20.4 OR5G1P

Transcription factor: MIXL1 (Mix paired-like homeobox)
